# Lamina propria fibroblast, urethra female

Organism: Homo sapiens
Source: Human Reference Atlas ASCT+B tables
Organ: urethra female
References: DOI: 10.1002/path.5751

Gene markers (3):
- PDGFRA (platelet derived growth factor receptor alpha)
- PWRN1 (Prader-Willi region non-protein coding RNA 1)
- SCN11A (sodium voltage-gated channel alpha subunit 11)

Located in: lamina propria of female urethra
